regulation of multi-organism process
Homo sapiens, Harmonizome dataset GO Biological Process Annotations 2015

Any process that modulates the frequency, rate or extent of a multi-organism process, a process in which an organism has an effect on another organism of the same or different species. (Gene Ontology, GO_0043900)

Link: http://amigo.geneontology.org/amigo/term/GO:0043900
Set type: biological process

Genes (331):
GTF2F1, IFI16, IFIT1, NODAL, IFITM2, TRIB1, CD180, POLR2F, CHMP2B, CD8B, PLCB1, PCBP2, TRIM32, CHMP4C, MVB12B, BCL2L11, VAPA, AP2A2, PAK2, TUT4, RNASEL, HCK, FOXP1, MICB, GTF2H4,
SIGIRR, ERCC3, SP1, BIRC3, ELANE, ITCH, SMARCA4, TSPAN32, OASL, SMARCB1, TRAF6, NLRX1, SRPK1, TRIM35, MID2, TIMP1, RAD23A, FYN, FCN1, IL12B, HDAC1, INHBA, MUL1, TFAP4, PROX1,
ANKRD17, PPIA, RHBDD1, MDFIC, LTA, AP1S3, POLR2J, DHX58, CD55, FCER2, NCBP1, STAT1, GPR149, DDX60, PPID, TRIM31, ELL, PTX3, TARDBP, CCNH, TRIM38, TSG101, ELOA, CGAS, TMPRSS2,
TRAF3, TRIM8, TNFAIP3, ARHGDIB, RSAD2, PRDX4, PM20D1, PRDM1, VAPB, TCEA1, TRIM15, ZNF639, TRIM27, CD28, RNASE10, IFITM1, BIRC2, APOBEC3H, POLR2B, CACTIN, AP2M1, IL10, IL27, GTF2F2, CAMP,
IL12RB1, IFITM3, INTS13, SIN3A, ASTL, MVB12A, DDB1, ADARB1, INPP5K, IL23A, CCL5, CRISP1, TOP2A, OAS1, POLR2E, TRIM26, CCL3, GLRA1, NPR2, TNIP1, IFNL3, REST, IL4, SMURF2, BTBD17,
YTHDC2, ZC3HAV1, TRIM5, FCN3, PDE3A, ELOC, SUPT5H, C1QBP, ZP4, SNW1, ELOB, APOE, MIF, PKDREJ, HACD3, POLR2G, IGF1, TPST2, PLSCR1, PDE5A, ELMO1, P2RY1, OAS3, POLR2H, EDNRB,
DDX3X, JUN, INHBB, IRF3, SMURF1, NFKBIL1, PPIB, ACVR1B, SUPT16H, DDX5, POLR2A, TSPAN6, B4GALT1, AP1M1, RSF1, IL2RA, PKN2, SPINK1, NCBP2, STING1, SNF8, CD37, ISG20, LILRB1, PPP2R3C,
TRIM28, AP2B1, EIF2AK2, AIM2, AP2A1, SPINK13, VPS4B, PRKCA, TRIM13, MX1, IFNLR1, SRPK2, LEF1, TRIM56, ITGAV, TIRAP, DICER1, AP1M2, CDK7, HTRA1, STAU1, BPIFA1, CACNA1H, HS3ST5, CHD1,
SASH1, NR5A2, PPM1B, EP300, NOS2, PLAT, PPIH, POLR2I, IFNG, OXTR, FAM111A, TMEM250, ZP2, AP1S2, RAC1, AP1G1, NECTIN2, CHMP2A, VPS4A, ILF3, CD36, AP2S1, SNX3, BAD, TRIM11,
POLR2K, CTDP1, IL15, MPO, CD4, TAF11, NELFCD, ACOD1, LY86, TEKT3, OXT, OVGP1, RSPO1, CDK9, IFNB1, BCL2, DRD4, ELMOD2, ERCC2, TRAF3IP2, RIGI, ISG15, ATP6V1H, NPPC, CTSG,
LTF, ARF1, B2M, SUPT4H1, CHMP4B, NELFB, APOBEC3G, APCS, APOBEC3C, TRIM21, TRIM14, CNR1, IFNA2, SSRP1, LBP, IL23R, WEE2, GTF2H1, POU2F3, HPN, ADAR, RNF216, PYCARD, FUCA2, AURKA,
SERPINA10, RAB7A, POLR2C, PARP10, BST2, DOCK2, POLR2L, APOBEC3F, PPIE, AP1B1, PML, CD247, TARBP2, TNF, PLB1, TLR2, VPS37B, PFN1, LY96, IRF8, PC, F2RL1, LCK, NOX5, HMGA2,
HERC5, DEFB114, GTF2H3, CCNK, IFT54, VIP, POLR2D, MAVS, NELFA, P2RX7, TRIM25, ADA, TRIM10, ZP3, MBL2, GSN, SIRT2, USP17L2, MNAT1, TRIM62, TBC1D20, ACVR1C, NOD2, CCNT1, PACS1,
CXCL8, NELFE, CIB1, PRKN, AP1S1, SLPI
